microRNA set: negative regulation of apoptosome assembly (GO:1905101)
Species: Rattus norvegicus
Database: miEAA, GO Annotations mature

microRNAs (1):
- rno-miR-17-5p
